Organism: Xenopus tropicalis
Source: Gene Ontology annotations
Aspect: molecular function
Evidence codes: IBA biological aspect of ancestor; IEA electronic annotation

Genes annotated directly (4):
- agrn (agrin): enables, IEA
- itgb1 (integrin subunit beta 1): contributes to, IBA
- nid1 (nidogen 1): enables, IEA
- rpsa (ribosomal protein SA): enables, IEA

Genes annotated directly: enables, IBA (5):
lgals3 dag1 LOC116406955 LOC100496148 lgals1

GO term: laminin binding
Binding to a laminin, a major glycoprotein constituent of the basement membrane of cells.
Identifier: GO:0043236
Parent terms: is a protein binding; is a extracellular matrix binding
